# dipeptide transmembrane transporter activity

Organism: Danio rerio
Source: Gene Ontology annotations
Aspect: molecular function
Evidence codes: IBA biological aspect of ancestor; IDA direct assay

Enables the transfer of a dipeptide from one side of a membrane to the other. A dipeptide is a combination of two amino acids linked together by a peptide (-CO-NH-) bond.

Genes annotated directly (2):
- slc15a2 (solute carrier family 15 member 2): enables, IDA PMID:16317081; IBA
- slc15a4 (solute carrier family 15 member 4): enables, IBA

Further genes annotated to more specific terms (1):
- mfsd1 (major facilitator superfamily domain containing 1)

Identifier: GO:0071916
Parent terms: is a oligopeptide transmembrane transporter activity
Child terms with annotated genes: dipeptide uniporter activity (1)
